DGIdb Drug Targets 2026
Organism: Homo sapiens
Source: Harmonizome
Sets of proteins targeted by drugs by data aggregation

## NEOSTIGMINE BROMIDE
Genes: CYP2C9, CYP2C19, CYP1A2, CYP2D6, CYP3A4

## AMLODIPINE MALEATE
Genes: CACNA1F, CACNA1D, CACNA1S, CACNA1C

## CYTISINE
An organic heterotricyclic compound that is the toxic principle in Laburnum seeds and is found in many members of the Fabaceae (legume, pea or bean) family. An acetylcholine agonist, it is widely used throughout Eastern Europe as an aid to giving up smoking. (Chemical Entities of Biological Interest Ontology, CHEBI_4055)
Genes: CHRNB2, CHRNB4, CHRNA2, CHRNA4, CHRNA7

## PNU-120596
Genes: CHRNA7

## 2,4-EPI-NEODYSIHERBAINE
Genes: GRIK1, GRIK2

## AMG-337
Genes: MET, CYP3A4

## ALA(1-NAPH)-PRO-CN
Genes: RBBP9

## COMPOUND 7E [PMID: 21571530]
Genes: SUCNR1

## SNS-032
Genes: CDK7, CDK9, CDK2

## GGTI-2418
Genes: PGGT1B, FNTA

## [125I]CCL7 (HUMAN)
Genes: CCR1, CCR3, CCR2

## COMPOUND 1 [PMID: 24793884]
Genes: MAP3K19, TAOK3, CDC7, CDK8

## [67GA]NODAGA-[TYR3]OCTREOTIDE
Genes: SSTR2

## FX06
Genes: CDH5

## MK-1064
Genes: HCRTR1, HCRTR2

## JNJ-38431055
Genes: GPR119

## COMPOUND 66 [PMID: 36126387]
Genes: LPAR5

## 2X-121
Genes: TNKS, TNKS2, PARP2, PARP1

## TORMENTIC ACID METHYL ESTER
Genes: HSD11B1

## TRIPROLIDINE
Genes: HRH1, EHMT2

## CYCLOLINOPEPTIDE 1-MSO,3-MET-CL6
Genes: TAS2R43

## COMPOUND 39 [PMID: 36127295]
Genes: EIF2AK4

## FGF-1
Genes: FGFR1

## BIM 23056
Genes: SSTR3, SSTR5, SSTR2

## LULIZUMAB PEGOL
Genes: CD28

## HETROMBOPAG
Genes: MPL

## SIBUTRAMINE HYDROCHLORIDE
Genes: SLC6A3, SLC6A4, SLC6A2

## DIHYDROTACHYSTEROL
Genes: VDR

## [125I]FSH (HUMAN)
Genes: FSHR

## QRFP43
Genes: QRFPR

